# adenylate cyclase-inhibiting G protein-coupled acetylcholine receptor signaling pathway

Organism: Homo sapiens
Source: Harmonizome dataset GO Biological Process Annotations 2023
Set type: biological process
Association: gene-biological process associations from curated gene annotations
Measurement: association by literature curation

The series of molecular signals generated as a consequence of a G-protein coupled acetylcholine receptor binding to its physiological ligand, where the pathway proceeds with inhibition of adenylyl cyclase and a subsequent decrease in the concentration of cyclic AMP (cAMP). (Gene Ontology, GO_0007197)

Genes (8):
- CHRM1 (cholinergic receptor muscarinic 1)
- OPRM1 (opioid receptor mu 1)
- HRH3 (histamine receptor H3)
- HRH4 (histamine receptor H4)
- CHRM4 (cholinergic receptor muscarinic 4)
- CHRM3 (cholinergic receptor muscarinic 3)
- CHRM2 (cholinergic receptor muscarinic 2)
- CHRM5 (cholinergic receptor muscarinic 5)

Link: http://amigo.geneontology.org/amigo/term/GO_0007197
